# WAY-237036

Organism: Homo sapiens
Source: Probes & Drugs

Targets (4):
- MAPT (microtubule associated protein tau): biochemical pActivity 4.7
- NPC1 (NPC intracellular cholesterol transporter 1): biochemical pActivity 5.5
- RAB9A (RAB9A, member RAS oncogene family): biochemical pActivity 5.7
- RORC (RAR related orphan receptor C): biochemical pActivity 5.8
